Gene set: MP_ABNORMAL_GASTROCNEMIUS_MORPHOLOGY
Species: Mus musculus
Database: MSigDB 2026.2.Mm, Mammalian Phenotype Ontology
Description: any structural anomaly of the two-headed large muscle of the posterior portion of the lower hindleg, the most superficial of the calf muscles
Exact source: MP:0003082

Members (29):
Sacs, Ttn, Meox2, Inhba, Stim1, Lncpint, Lmna, Emd, Tmem182, Plaat1, Ppargc1a, Sgcb, Mstn, Ret, Zfp106, Myoz1, Mtm1, Ano5, Slc4a4, Fst, Plaat3, Hacd1, Dhtkd1, Selenon, Plin1,
Capn3, Cd163, Hottip, Cmya5
